Organism: Homo sapiens
Source: Harmonizome
protein subcellular localization evidence scores by manual literature curation

## inhibin-betaglycan-actrii complex
A protein complex that consists of inhibin, type III transforming growth factor beta receptor (also known as betaglycan), and the type II activin receptor ActRII. The complex is thought to negatively regulate the activity of activin B. (Gene Ontology, GO_0034673)
Genes: INHA, ACVR2A, TGFBR3

## telomeric heterochromatin
Heterochromatic regions of the chromosome found at the telomeres. (Gene Ontology, GO_0031933)
Genes: CNOT12, SIRT6, LRWD1, ATRX

## rad51c-xrcc3 complex
A DNA recombinase mediator complex that contains the Rad51 paralogs RAD51C and XRCC3, or orthologs thereof. (Gene Ontology, GO_0033065)
Genes: XRCC3, RAD51C

## annulate lamellae
Stacks of endoplasmic reticulum (ER) membranes containing a high density of nuclear pores, thought to form from excess nuclear membrane components, that have been described in a number of different cells. Annulate lamellar membranes are continuous with and embedded within the ER. (Gene Ontology, GO_0005642)
Genes: XPO1, EIF5A

## nucleolar chromatin
The portion of nuclear chromatin associated with the nucleolus; includes the DNA encoding the ribosomal RNA. (Gene Ontology, GO_0030874)
Genes: SIRT7

## macropinosome
A membrane-bounded, uncoated intracellular vesicle formed by the process of macropinocytosis. (Gene Ontology, GO_0044354)
Genes: ANKFY1, ANXA2

## pinosome
A membrane-bounded, uncoated intracellular vesicle formed by the process of pinocytosis. (Gene Ontology, GO_0044352)
Genes: ANKFY1, ANXA2

## kinocilium
A nonmotile primary cilium that is found at the apical surface of auditory receptor cells. The kinocilium is surrounded by actin-based stereocilia. (Gene Ontology, GO_0060091)
Genes: STRC, STRCP1, GRXCR1, IFT88, KNCN

## chitosome
An intracellular membrane-bounded particle found in fungi and containing chitin synthase; it synthesizes chitin microfibrils. Chitin synthase activity exists in chitosomes and they are proposed to act as a reservoir for regulated transport of chitin synthase enzymes to the division septum. (Gene Ontology, GO_0045009)
Genes: GPR143, OCA2, TH, TYRP1

## chrac
An ISWI complex that contains an ATPase subunit of the ISWI family (SNF2H in mammals, Isw2 in S. cerevisiae), an ACF1 homolog, and additional small histone fold subunits (generally two of these, but Xenopus has only one and some additional non-conserved subunits). CHRAC plays roles in the regulation of RNA polymerase II transcription and in DNA replication and repair. (Gene Ontology, GO_0008623)
Genes: CHRAC1, BAZ1A

## glycocalyx
A viscous, carbohydrate rich layer at the outermost periphery of a cell. (Gene Ontology, GO_0030112)
Genes: B4GALT1, DEFB126

## paraspeckles
Discrete subnuclear bodies in the interchromatin nucleoplasmic space, often located adjacent to nuclear specks. 10-20 paraspeckles are typically found in human cell nuclei. (Gene Ontology, GO_0042382)
Genes: NONO, NUDT21, CPSF6, HNRNPM, SFPQ, PSPC1

## lubac complex
A ubiquitin ligase complex that catalyzes linear head-to-tail polyubiquitin conjugation on its targets. In human the complex consists of RBCK1, RNF31 and SHARPIN, and has an MW of approximately 600 kDa, suggesting a heteromultimeric assembly of its subunits. LUBAC stands for Linear Ubiquitin Chain Assembly Complex. (Gene Ontology, GO_0071797)
Genes: SHARPIN, RBCK1, RNF31, OTULIN

## varicosity
Non-terminal inflated portion of the axon, containing the specialized apparatus necessary to release neurotransmitters. (Gene Ontology, GO_0043196)
Genes: CRHBP, BIN1, CRH, UCN3, UCN, TNFRSF1B

## myb complex
A multisubunit complex consisting of Myb and other proteins that regulates site specific DNA replication, gene amplification and transcriptional repression. (Gene Ontology, GO_0031523)
Genes: FLNA, MYBL2

## aster
An array of microtubules emanating from a spindle pole MTOC that do not connect to kinetochores. (Gene Ontology, GO_0005818)
Genes: PAFAH1B1, KIF18B, MAP9

## bat3 complex
An ER membrane insertion complex that acts by facilitating tail-anchored protein capture by ASNA1/TRC40. In mammals the complex contains Bat3, TRC35 and Ubl4A. (Gene Ontology, GO_0071818)
Genes: UBL4A, GET4, BAG6

## ectoplasm
Granule free cytoplasm, lying immediately below the plasma membrane. (Gene Ontology, GO_0043265)
Genes: GYS2

## rhabdomere
The specialized microvilli-containing organelle on the apical surfaces of a photoreceptor cell containing the visual pigment rhodopsin and most of the proteins involved in phototransduction. (Gene Ontology, GO_0016028)
Genes: MERTK

## autosome
Any chromosome other than a sex chromosome. (Gene Ontology, GO_0030849)
Genes: MAEL, SIN3B

## perichromatin fibrils
Structures of variable diameter visible in the nucleoplasm by electron microscopy, mainly observed near the border of condensed chromatin. The fibrils are enriched in RNA, and are believed to be sites of pre-mRNA splicing and polyadenylylation representing the in situ form of nascent transcripts. (Gene Ontology, GO_0005726)
Genes: NUFIP1, TRIM24, SMARCA4

## host
Any organism in which another organism, especially a parasite or symbiont, spends part or all of its life cycle and from which it obtains nourishment and/or protection. (Gene Ontology, GO_0018995)
Genes: AQP1, BICD1, PI4K2A, TMEM229A

## chiasma
A connection formed between chromatids, visible during meiosis, thought to be the point of the interchange involved in crossing-over. (Gene Ontology, GO_0005712)
Genes: MLH3, MLH1

## c zone
A region of the A band in which myosin-binding protein C is located and that can be seen by electron microscopy. This is a functional zone that also includes myosin. (Gene Ontology, GO_0014705)
Genes: MYBPC3

## h zone
A relatively pale zone traversing the center of the A band of a sarcomere, visible in relaxed muscle fibers; consists of the central portion of thick (myosin) filaments that are not overlapped by thin (actin) filaments. (Gene Ontology, GO_0031673)
Genes: ATP2A1

## elastic fiber
An extracellular matrix part that consists of an insoluble core of polymerized tropoelastin monomers and a surrounding mantle of microfibrils. Elastic fibers provide elasticity and recoiling to tissues and organs, and maintain structural integrity against mechanical strain. (Gene Ontology, GO_0071953)
Genes: ELN, MFAP4, FBLN5

## u4atac snrnp
A ribonucleoprotein complex that contains small nuclear RNA U4atac. (Gene Ontology, GO_0005690)
Genes: PRPF31

## virion part
Any constituent part of a virion, a complete fully infectious extracellular virus particle. (Gene Ontology, GO_0044423)
Genes: ERV3-1, ERVFRD-1, ERVW-1

## astrocyte projection
A prolongation or process extending from the soma of an astrocyte and wrapping around neurons. (Gene Ontology, GO_0097449)
Genes: PINK1, ADGRG1, EZR, GRM5, GRM3, GFAP

## rdna heterochromatin
A region of heterochromatin located at the rDNA repeats in a chromosome. (Gene Ontology, GO_0033553)
Genes: RRP8, SIRT1, SUV39H1, BAZ2A


Collection: COMPARTMENTS Curated Protein Localization Evidence Scores
